microRNA set: UGGGCUG
Species: Homo sapiens
Database: miEAA, miRBase Seed family mature

microRNAs (2):
hsa-miR-3620-5p, hsa-miR-1587
